Organism: Arabidopsis thaliana
Source: AGRIS AtRegNet (part 4 of 4)

DAP-seq targets, PMID 27203113, continued:
COI1, COL3, COL4, COL5, COL9, COPT1, COPT3, COPT4, COPT5, COQ3, COR15A, COR15B, COR314-TM2, COR413-PM1, COR413IM1, COR47, CORI3, COS1, COV1, COX17, COX6B, CP1, CP33, CPD, cpHsc70-1,
CPI1, CPK13, CPK15, CPK16, CPK24, CPK28, CPK32, CPK4, CPK5, CPK6, CPK9, CPL3, CPL5, CPN20, Cpn60alpha2, Cpn60beta3, CPR1, CPSF30, CPSF73-II, cPT4, CRCK1, CRCK2, CRD1, CRF1, CRF10,
CRF12, CRF2, CRF3, CRF4, CRF5, CRF6, CRF7, CRF8, CRF9, CRK, CRK10, CRK18, CRK19, CRK2, CRK20, CRK23, CRK26, CRK3, CRK31, CRK32, CRK38, CRK42, CRK6, CRK7, CRR21,
CRR28, CRR3, CRR42, CRT1, CRT1b, CRU2, CRY2, CRY3, CS26, CSD1, CSD2, CSD3, CSDP1, CSI1, CSLA02, CSLB03, CSLB04, CSLB06, CSLC04, CSLC12, CSLC5, CSLC6, CSLD1, CSLD2, CSLD4,
CSLD6, CSLE1, CSLG1, CSLG3, CSN5A, CSN5B, CSN6A, CSN6B, CSP3, CSP41A, CSTF77, CSY1, CSY2, CSY3, CSY5, CTC1, CTF18, CTF2A, CTF2B, CTL2, CTR1, CUC1, CUC2, CUC3, CUE1,
CUL2, CUL4, CVP2, CWINV2, cwINV4, CWINV5, CWLP, CXE12, CXE13, CXE16, CXE17, CXE18, CXE20, CXIP1, CXIP2, CYCA1;1, CYCA3;1, CYCB2;3, CYCB3;1, CYCD1;1, CYCD2;1, CYCD3;1, CYCD3;3, CYCD4;2, CYCD7;1,
CYCH;1, CYCJ18, CYCP1;1, cycp3;1, CYCP3;2, CYCT1;3, CYN, CYP51G2, CYP702A2, CYP702A3, CYP702A8, CYP704A1, CYP705A18, CYP705A20, CYP705A23, CYP705A4, CYP706A1, CYP706A4, CYP707A1, CYP707A2, CYP707A3, CYP707A4, CYP708A2, CYP708A3, CYP709B1,
CYP709B2, CYP71, CYP710A2, CYP714A2, CYP716A1, CYP716A2, CYP718, CYP71A16, CYP71A19, CYP71A20, CYP71A21, CYP71B10, CYP71B21, CYP71B22, CYP71B25, CYP71B31, CYP71B32, CYP71B37, CYP71B5, CYP71B9, CYP724A1, CYP72A15, CYP72A7, CYP72C1, CYP735A1,
CYP735A2, CYP76C1, CYP76C2, CYP76C4, CYP76C6, CYP76C7, CYP76G1, CYP77A4, CYP77A5P, CYP77A6, CYP77A9, CYP77B1, CYP78A10, CYP78A5, CYP78A6, CYP78A7, CYP78A8, CYP78A9, CYP79B2, CYP81D1, CYP81D2, CYP81D3, CYP81D4, CYP81D5, CYP81D8,
CYP81F2, CYP81F3, CYP81F4, CYP82C3, CYP82G1, CYP83B1, CYP84A4, CYP86A1, CYP86A2, CYP86A4, CYP86A8, CYP86B1, CYP86C1, CYP87A2, CYP89A2, CYP89A9, CYP90D1, CYP91A2, CYP94B1, CYP94B2, CYP94D1, CYP94D2, CYP96A15, CYP96A4, CYP96A5,
CYP98A3, CYP98A9, CYSA, CYSB, CYSD2, CYT1, CYTC-2, CYTC6A, D-CDES, D27, DAA1, DABB1, DAD1, DAL1, DAN1, DAU2, DAW1, DBP1, DCI1, DCL1, DCL4, DCP2, DCP5, DCP5-L, DD18,
DDF1, ddf2, DEAR2, DEAR3, DEG1, DEG12, DEG3, DEG4, DEG7, delta-ADR, DELTA-TIP, DELTA-VPE, DEP, DET2, DFB, DFL1, DFL2, DFR, DGK1, DGK7, DGL, DGL1, DGR2, DGS1, DHAR1,
DHAR2, DHAR3, DHS1, DHS2, DIC2, DIC3, DIM1A, DIN10, DIN11, DIP2, DIS2, DiT1, DIT2.1, DiT2.2, DJ1A, DJ1B, DJ1F, DL1B, DL1C, DL1D, DL1E, DL3, DLAH, DMR6, DND1,
dNK, DOF1, DOF2, DOF2.4, DOF4.7, DOF6, DOGT1, DOT1, DOT2, DOT5, DOX1, DPA4, DPBF2, DPE1, DPMS2, DREB19, DRH1, DRNL, DRP3B, DRP5A, DRS1, DRT100, DRT102, DRT112, DSPTP1,
DTX35, DUF2, DUR3, DWA3, DWF4, DXPS1, DYT1, E1 ALPHA, E13L3, E2F3, EB1a, EB1B, EB1C, EBP, EC1.4, ECI1, ECP63, ECR1, ECS1, ECT5, ECT6, ECT9, EDA10, EDA11, EDA12,
EDA18, EDA3, EDA30, EDA31, EDA34, EDA36, EDA6, EDA8, EDA9, EDD1, EDE1, EDF3, EDL3, EDM2, EDS1, EDS16, EDS5, EER5, EFE, EGL3, EHB1, EHD1, EHD2, EID1, EIF2,
EIF2 ALPHA, EIF2 GAMMA, EIF4G, eIF6A, eIF6B, eIFiso4G1, eIFiso4G2, EIL1, EIP9, EIR1, ELC, ELC-Like, ELF4-L1, ELF7, ELI3-2, ELIP1, ELIP2, ELO3, emb1067, emb1129, EMB1135, EMB1144, EMB1270, EMB1303, emb1345,
emb1379, emb1381, EMB1444, EMB1467, emb1473, EMB1586, emb1692, EMB175, EMB1789, emb1796, EMB1865, EMB1873, EMB1895, EMB1968, emb1997, emb2184, EMB2219, EMB2261, EMB2271, EMB2279, EMB2296, EMB2369, emb2386, emb2411, EMB2421,
emb2444, emb2458, EMB25, EMB2730, emb2731, emb2735, emb2742, EMB2754, EMB2756, EMB2758, EMB2766, EMB2770, EMB2771, EMB2795, EMB2820, EMB3003, EMB3010, EMB3011, EMB3103, EMB3114, EMB3119, EMB3123, EMB3126, EMB3127, EMB3131,
EMB3135, EMB3136, EMB3143, EMB93, EME1A, EME1B, EMF1, EML4, EMP1, EMS1, ENODL1, ENODL14, ENODL15, ENODL16, ENODL17, ENODL19, ENODL2, ENODL6, ENODL8, ENODL9, ENT4, EOL1, EP3, EPF1, ER,
ER-ANT1, ERD1, ERD10, ERD14, ERD2, ERD3, ERD4, ERD5, ERD7, ERF-1, ERF10, ERF104, ERF11, ERF12, ERF13, ERF14, ERF2, ERF3, ERF38, ERF4, ERF53, ERF6, ERF7, ERF71, ERF73,
ERF8, ERF9, ERG28, ERL1, ERL2, ERO1, ERS2, ESC, ESE2, ESE3, ESL1, ESP, ESP1, ETC1, ETC2, ETFBETA, ETP1, ETP2, ETR2, EULS3, EX1, EXL2, EXL3, EXL4, EXL5,
EXL6, EXL7, EXLA1, EXLA2, EXLA3, EXO70B1, EXO70B2, EXO70C1, EXO70D1, EXO70D2, EXO70D3, EXO70H3, EXO70H7, EXO70H8, EXO84B, EXP3, EXPA1, EXPA10, EXPA11, EXPA12, EXPA13, EXPA14, EXPA15, EXPA16, EXPA17,
EXPA18, EXPA19, EXPA21, EXPA4, EXPA5, EXPA6, EXPA8, EXPA9, EXPB1, EXPB2, EXPB3, EXPB6, EXT12, EXT3, F3H, F8H, FAB1, FAB1D, FAC1, FACE2, FAD2, FAD6, FAD8, FAH1, FAP1,
FAP3, FAR1, FAR5, FAS2, FATB, FBA1, FBA2, FBA4, FBA5, FBA6, FBA7, FBA8, FBD1, FBH1, FBH2, FBH3, FBH4, FBL17, FBP7, FBS3, FBW2, FCA, FCLY, FD, FD1,
FD3, FDH, FDM3, FEI1, FEI2, FER, FER1, FER4, FEZ, FH19, FH3, FH4, Fh5, FH6, FH8, FIB2, FIM1, FIO1, FIP1, FIP1[V], FIP2, FKBP13, FKD1, FLA1, FLA10,
FLA13, FLA15, FLA16, FLA17, FLA18, FLA2, FLA20, FLA7, FLA8, FLA9, FLC, FLR1, FLS1, FLS2, FLS3, FLS6, FMO, FMO GS-OX3, FMO GS-OX4, FOLB3, FOLT1, FP3, FPA, FPF1, FRA8,
FRB1, FRD3, FRI, FRK1, FRL1, FRO1, FRO2, FRS2, FRS3, FRS5, FRS8, FRS9, FRU, FRUCT5, FSD1, FT1, FTRA1, FTSH1, ftsh10, ftsh3, FTSH6, FtsHi1, FTSZ1-1, FU, FUC1,
FUG1, FUM1, FUS3, FUS9, FUT11, FVE, FY, FYD, FYPP1, FZL, G1, G18E, G2484-1, G4, G6PD2, G6PD5, GA1, GA20OX1, GA20OX2, GA20OX3, GA2OX2, GA2OX4, GA2OX6, GA2OX8, GA3OX1,
GA3OX2, GA3OX4, GAD2, GAD3, GAD4, GAE1, GAE2, GAE3, GAE5, GAE6, GAF1, GAI, GalAK, GALS1, GALS2, GALS3, GAMMA CAL2, GAMMA-ADAPTIN 1, GAMMA-H2AX, GAMMA-TIP, GAMMA-VPE, GAMT1, GAMT2, GAPB, GAPCP-2,
GASA3, GATA1, GATA10, GATA11, GATA12, GATA14, GATA16, GATA19, GATA2, GATA20, GATA29, GATA4, GATA5, GATA6, GATA7, GATA9, GATL2, GATL3, GATL4, GATL5, GATL6, GATL7, GAUT1, GAUT10, GAUT11,
GAUT13, GAUT14, GAUT15, GAUT3, GAUT4, GAUT9, GBF1, GBF2, GBF3, GBF6, GCL1, GCR1, GCT, GDAP1, GDH2, GDPD2, GDPD4, GDPD5, GDU1, GDU2, GDU3, GDU4, GDU5, GDU6, GEK1,
GER2, GEX3, GGH1, GGP1, GGPS2, GGPS4, GGPS6, GGR, GGT2, GGT3, GH3.1, GH3.3, GH3.4, GH9A1, GH9A4, GH9B1, GH9B13, GH9B17, GH9B18, GH9B5, GH9B7, GH9B8, GH9C2, GH9C3, GID1A,
GID1B, GIK, GIP1, GIP2, GIS, GIS2, GK-1, GL22, GL3, GLC, GLCAK, GlcNAc1pUT1, GlcNAc1pUT2, GLDH, GLE1, GLIP1, GLIP2, GLK2, GLN1;4, GLOX1, GLP10, GLP7, GLP9, GLR1.1, GLR2.2,
GLR3.6, GLT1, GLTP2, GLUR2, GLX1, GLX2-1, GLX2-5, GLY2, GLY3, GLYI8, GMII, GNC, GNL2, GolS1, GolS10, GolS2, GolS3, GolS4, GolS6, GONST2, GORK, GOS12, GPAT2, GPAT3, GPAT4,
GPAT6, GPAT7, GPAT8, GPDHC1, GPP1, GPRI1, GPT1, GPX5, GR, GR-RBP1, GR-RBP3, GR1, GRF1, GRF10, GRF12, GRF2, GRF3, GRF4, GRF5, GRF7, GRF9, GRI, GRP-3, GRP14, GRP16,
GRP17, GRP2, GRP20, GRP23, GRP2B, GRP3S, GRP4, GRP5, GRP7, GRP9, GRXS13, GS1, GSA1, GSA2, GSL04, GSL05, GSL1, GSL12, GSNAP, GSO2, GSR 1, GSR2, GSTF10, GSTF5, GSTF6,
GSTT2, GSTU13, GSTU20, GSTU23, GSTU24, GSTU6, GSTU9, GT-1, GT13, GT18, GT2, GTE2, GTE6, GTE7, GTE8, GTF2H2, GTL1, GTR2, GulLO2, GulLO3, GulLO6, GUN1, GUN4, GUN5, GUS1,
GUS2, GXM2, GXM3, GXMT1, GYRA, H2AXA, HA2, HA3, HA4, HA9, HAC5, HAE, HAF2, HAG1, HAI1, HAI2, HAI3, HAL3A, HAM1, HAM2, HAM3, HAP2, HAP6, HAT1, HAT14,
HAT22, HAT3, HAT9, HB-1, HB-2, HB-3, HB-8, HB16, HB17, HB18, HB22, HB23, HB24, HB25, HB26, HB27, HB28, HB30, HB32, HB33, HB34, HB4, HB40, HB5, HB6,
HBP1, HBP5, HBT, HCA2, HCAR, HCD1, HCEF1, HCF107, HCF136, HCF152, HCF173, HCF243, HCHIB, HD1, HDA05, HDA15, HDA18, HDA6, HDA7, HDA9, HDG1, HDG11, HDH, HEB1, HEC1,
HEC2, HEC3, hemb2, HEMD, HEMG2, HEN4, HERK1, HFR1, HGPT, HHP1, HHP3, HINT 2, HIP1, HIPP20, HIPP21, HIPP25, HIPP27, HIR1, HIR2, HIT1, HIT3, HK3, HKL1, HKL3, HKT1,
HL, HLS1, HMA5, HMG1, HMGA, HMT-1, HO4, HOG1, HOL2, HON4, HON5, Hop1, Hop2, HOS3-1, HOT5, HP6, HPL1, HPR, HPR3, HPY2, HRD, HRS1, HS1, HSC70-1, HSD3,
HSD5, HSF1, HSF3, HSF4, HSFA3, HSFA7A, HSFA9, HSFB2A, HSFB4, HSI2, HSK, HSL1, HSP17.4, HSP17.6II, HSP60-2, HSP70, HSP90.1, HSP93-III, HSPRO2, HST, HT1, HTA12, HTA7, HTA9, HTB2,
HUA1, HUA2, HVA22A, HVA22C, HVA22D, HVA22E, HVA22H, HVA22J, HVA22K, HXK2, HY5, HYH, HYR1, IAA10, IAA12, IAA13, IAA15, IAA16, IAA19, IAA20, IAA29, IAA30, IAA33, IAA5, IAA7,
IAA9, IAGLU, IAMT1, IAR4, IBH1, IBR10, IBR3, IBR5, IBS1, ICK1, ICK3, ICK5, ICL, ICME-LIKE1, ICME-LIKE2, ICR1, ICS2, IDD1, IDD11, IDD12, IDD14, IDD2, IDD4, IDH-IV, IDH2,
IDL2, IDL5, IGMT1, IGPD, IKU2, ILA, ILL6, ILP1, ILR2, IMD1, IMD2, IMK2, IMPA-1, IMPA-2, IMPA-5, IMPL2, IMS1, IMS2, IND, INDH, INP1, INVH, IP5PII, iPGAM2, IPMI2,
IPP2, IPT1, IPT2, IPT3, IPT4, IPT5, IPT6, IPT8, IQD11, IQD12, iqd15, IQD16, iqd17, IQD18, IQD19, iqd2, IQD20, iqd21, IQD22, IQD23, IQD24, IQD25, IQD26, IQD27, IQD3,
IQD31, iqd32, Iqd4, iqd8, IRE1A, IRT2, IRX12, IRX14, IRX15-L, J11, JAC1, JAG, JAR1, JAX1, JAZ1, JAZ10, JAZ12, JAZ3, JAZ4, JAZ5, JAZ6, JKD, JMJD5, JMT, JP630,
JRG21, KAI2, KAK, KAN, KAN2, KAN3, KAT1, KAT5, KCO2, KCO5, KCO6, KCR2, KCS10, KCS11, KCS12, KCS2, KCS20, KCS5, KDR, KDTA, KEA1, KEA4, KEA6, KEG, KIN1,
KIN11, KIN2, KIWI, KLCR1, KLCR3, KMS1, KNAT2, KNAT3, KNAT4, KNAT5, KNAT6, KNAT7, KNATM, KNU, KOB1, KOM, KOR2, KPHMT1, KRP6, KT1, KT2, KT5, KUF1, KUP6, KUP9,
LAC1, LAC10, LAC11, LAC12, LAC16, LAC3, LAC5, LAC8, LACS1, LACS3, LACS6, LACS7, LACS9, LARP1a, LARP1b, LARP1c, LARP6a, LARP6b, LARP6c, LAS, LAS1, LAX1, LAX3, LBA1, LBD11,
LBD13, LBD18, LBD20, LBD22, LBD25, LBD29, LBD37, LBD38, LBD4, LBD42, LBD9, LCBK2, LCR25, LCR31, LCR32, LCR43, LCR55, LCR56, LCR66, LCR68, LCR69, LCR72, LCR76, LD, LDL1,
LDOX, LEA, LEA14, LEA18, LEA4-5, LecRK-I.9, LECRKA4.1, LECRKA4.2, LECRKA4.3, LEJ1, LETM2, LEW3, LFR, LFY, LGO, LGT5, LGT8, LGT9, LHB1B2, LHCA2, LHCB2.3, LHCB3, LHCB4.1, LHCB4.2, LHCB4.3,
LHCB6, LHT1, LHT2, LHT7, LIG1, LIL3:1, LINC1, LINC2, LINC4, LIP1, LKP2, LLG3, LNG2, LNO1, LOG1, LOG2, LOG3, LOG6, LOG9, LOH1, LOI1, LOL1, LON1, LON3, LOV1,
LOX3, LOX4, LOX5, LPA1, LPA3, LPAT2, LPLAT1, LPLAT2, LPP3, LPPbeta, LPPepsilon1, LPPgamma, LPR1, LRB3, LRL1, LRL2, LRP1, LRR XI-23, LRX1, LRX2, LRX3, LSF1, LSH1, LSH10, LSH2,
LSH3, LSH4, LSH5, LSH6, LSH8, LSH9, LSM3B, LSM8, LSP1, LSU1, LSU2, LSU3, LTA2, LTI65, LTI78, LTL1, LTO1, LTP, LTP12, LTP2, LTP4, LTP5, LTPG1, LTPG2, LUG,
LUL1, LUL3, LUL4, LUP1, LUP5, LURE1.2, LYK2, LYK3, LYK4, LYK5, LYM1, LZF1, M10, MAA3, MAC3A, MAC5C, MAF1, MAG2, MAGO, MAKR1, MAKR2, MAKR3, MAKR5, MAKR6, MAM1,
MAMI, MAML-4, maMYB, MAN1, MAN2, MAN5, MAN7, MAP1D, MAP65-7, MAP65-8, MAP65-9, MAP70-1, MAP70-2, MAP70-3, MAP70-5, MAPKKK14, MAPKKK15, MAPKKK16, MAPKKK17, MAPKKK18, MAPKKK19, MAPKKK20, MAPKKK21, MAPR3, MAPR4,
MAT3, MAX2, MBAC1, MBD13, MBD7, MBD8, MBD9, MBF1A, MC1, MC2, MC3, MC4, MC7, MC8, MC9, MCCA, MCM10, MCM2, MCM4, MCM6, MCM8, MCM9, MCT1, MCT2, MDAR1,
MDAR6, MDHAR, MDP40, MEB1, MED10A, MED22B, MED32, MED9, MEE12, MEE15, MEE16, MEE21, MEE23, MEE25, MEE26, MEE27, MEE31, MEE32, MEE34, MEE44, MEE45, MEE50, MEE51, MEE59, MEE62,
MEE9, MEF18, MEF7, MEF9, MEI1, MEK1, MENG, MES10, MES11, MES17, MES3, MES4, MES5, MES6, MES7, MES8, MES9, MFP1, MFP2, MGD2, MGL, MGP4, MGT10, MGT2, MGT4,
MGT5, MGT6, MGT7, MGT9, MHX, MIA40, MIF1, MIF2, MIF3, Mik, MIND, MIOX2, MIPS3, MIR156c, MIR156h, MIR157a, MIR157c, MIR158b, MIR166a, MIR166d, MIR166g, MIR168b, MIR169b, MIR169c, MIR169f,
MIR169l, MIR170, MIR171b, MIR172b, MIR2111b, MIR390a, MIR398a, MIR408, MIR426, MIR777, MIR779, MIR824, MIR834, MIR837, MIR844, MIR848, MIR858a, MIR866, MIR868, MIRO2, MIZ1, MKK10, MKK4, MKK6, MKK7,
MKK9, MKP1, MKS1, ML1, ML5, MLO1, MLO12, MLO15, MLO3, MLO5, MLO8, MLP28, MLP328, MLP423, MLS, MMD1, mMDH2, MMH-1, MMP, MMZ3, MNP, MOL1, MOP10, MOR1, MORF1,
MORF6, MOS1, MOS2, MOS6, MOT1, MOT2, MP, MPK11, MPK12, MPK17, MPK19, MPK20, MPK3, MPK4, MPK5, MPL1, MPPBETA, MRB1, MRD1, MRH2, MRH6, MRLK, MRN1, MRPL11, MS5,
MSBP1, mSFC1, MSH1, MSH3, MSH6, MSH7, MSI2, MSL2, MSL4, MSL5, MSL6, MSR1, MSR2, MSRB7, MSRB8, MSRB9, MSS1, MSS3, MST1, MT2A, MTA, MTHFR1, MTHFR2, mtHsc70-1, MTK,
mtLPD1, mtLPD2, MTM1, MTM2, MTN1, MTO1, MTO2, MTO3, MTR4, MUB4, MUB5, MUG7, MUG8, MUM2, MUM4, MUR1, MUR3, MUR4, MURE, MVP1, MYB0, MYB1, MYB100, MYB106, MYB108,
MYB109, MYB112, MYB119, MYB12, MYB120, MYB122, MYB13, MYB14, MYB15, MYB17, MYB2, MYB20, MYB22, MYB23, MYB24, MYB25, MYB26, MYB28, MYB29, MYB3, MYB30, MYB305, MYB31, MYB32, MYB33,
MYB34, MYB39, MYB3R-3, MYB3R-5, MYB42, MYB43, MYB45, MYB46, MYB48, MYB4R1, MYB5, MYB50, MYB51, MYB52, MYB54, MYB55, MYB56, MYB57, MYB59, MYB60, MYB61, MYB64, MYB65, MYB67, MYB68,
MYB69, MYB70, MYB73, MYB77, MYB79, MYB80, MYB82, MYB86, MYB87, MYB9, MYB96, MYB97, MYBC1, MYBL2, MYBR1, MYC2, MYC3, MYC4, NAC003, NAC019, NAC027, NAC028, NAC032, NAC038, NAC042,
NAC044, NAC046, NAC047, NAC048, NAC050, NAC058, NAC060, NAC061, NAC062, NAC064, NAC067, NAC069, NAC073, NAC074, NAC075, NAC076, NAC083, NAC089, NAC095, NAC100, NAC102, NAC13, NAC2, NAD-ME2, NADP-ME2,
NADP-ME3, NADP-ME4, NAGK, NAGS1, NAGS2, NAK, NAKR2, NAKR3, NAM, NANA, NAP57, NAP7, NAR1, NAT12, NAT7, NATA1, NAXT1, NBP35, NBR1, NCED2, NCED3, NCED5, NCED6, NCED9, NCRK,
NCS1, NDA1, NDA2, NDL1, NDL2, NDL3, NDP1, NEDD1, NEF1, NEK3, NEK4, NEK6, Nek7, NERD, NET1A, NET1B, NET4A, NF-YA10, NF-YA3, NF-YB11, NF-YB2, NF-YB3, NF-YB5, NF-YB8, NF-YC1,
NF-YC13, NF-YC5, NF-YC6, NF-YC7, NFC5, NFU1, NFU3, NFU4, NFU5, NFXL2, NGA1, NGA2, NGA4, NHD1, NHL1, NHL12, NHL2, NHL3, NHX6, NIA1, NIA2, NIC2, NIC3, NIG, NIG1,
NIH, NIMIN-2, NIMIN1, NIP1;2, NIP5;1, NIP6;1, NIR1, NIT2, NKS1, NLP7, NMNAT, NOA1, NodGS, NOI, NOL, NOV, NP2, NP3, NPC2, NPC3, NPC4, NPC5, NPC6, NPH3, NPH4,
NPL41, NPR1, NPSN13, NPX1, NRAMP2, NRAMP3, NRAMP6, NRP1, NRPA1, NRPB1, NRPB3, NRPB7, NRPB9B, NRPD7, NRS/ER, NRT1.1, NRT1.5, NRT1.6, NRT1.7, NRT1.8, NRT2.2, NRT2.3, NRT2.4, NRT2.5, NRT2.6,
NRT2.7, NRT2:1, NS1, NS2, NSF, NSH3, NSH5, NSI, NSP1, NSP3, NST1, NTF2A, NTF2B, NTL, NTL8, NTL9, NTM1, NTMC2T2.1, NTMC2T4, NTMC2T5.2, NTMC2T6.1, NTRA, NTRB, NTRC, NTT,
NTT1, NUA, NUDT10, NUDT11, NUDT12, NUDT18, NUDT21, NUDT9, NUDX1, NUDX13, NUDX19, NUDX26, NUFIP, NUP1, NVL, NYE1, OASC, OBE1, OBE2, OBP1, OBP2, OBP3, OBP4, OCT3, OCT4,
OCT5, OEP16-1, OEP16-3, OEP37, OEP6, OEP7, OFP1, OFP10, OFP11, OFP12, OFP13, OFP14, OFP16, OFP4, OFP6, OFP7, OGG1, OHP2, OLEO2, OLEO4, OMR1, OMT1, OMTF3, OPCL1, OPR1,
OPR2, OPS, OPT1, OPT4, OPT5, OPT6, OPT8, ORA47, ORC3, ORC5, ORP1A, ORP1C, ORP1D, ORP2A, ORP4A, ORP4B, OSB3, OSM34, OTLD1, OTP43, OTP51, OTP86, OTS2, OVA4, OVA9,
OXA1, OXA1L, OXS2, OZF1, OZS1, P1R1, P1R3, p24delta5, P58IPK, P5CS2, PA2, PA200, PAA1, PAA2, PAB1, PAB3, PAB4, PAB5, PAB6, PAB7, PAB8, PAC, PAD1, PAD2, PAD3,
PAD4, PAE2, PAF1, PAH2, PAI2, PAL1, PAL2, PAL3, PAL4, PAN, PANC, PAO1, PAO3, PAO5, PAP1, PAP13, PAP15, PAP2, PAP21, PAP22, PAP23, PAP25, PAP3, PAP8, PAPS3,
PAR1, PARVUS, PAT1, PATL2, PBC1, PBC2, PBL1, PBS1, PBS3, PCFS4, PCK1, PCK2, PCL1, PCN, PCR1, PCS1, PD1, PDC2, PDC3, PDCB3, PDCB4, PDCB5, PDE135, pde191, PDE331,
PDE334, PDE338, PDE340, PDF1.2, PDF1.4, PDF1.5, PDF1A, PDIL1-3, PDIL1-4, PDIL1-6, PDIL5-1, PDLP1, PDLP3, PDLP6, PDLP7, PDLP8, PDS1, PDV1, PDX1.1, PDX1.2, PDX2, PE11, pEARLI4, PECT1, PELPK1,
PELPK2, PEN2, PEP, PER64, PERK1, PERK10, PERK11, PERK12, PERK13, PERK14, PERK15, PERK2, PERK3, PERK4, PERK5, PERK6, PERK7, PERK8, PERK9, PES2, PETE1, PEX1, PEX10, PEX11C, PEX12,
PEX22, PEX3-1, PEX6, PEX7, PFA-DSP2, PFC1, PFD3, PFD5, PFI, PFK2, PFK4, PFK5, PFK7, PFN2, PFS2, PFT1, PG1, PG2, PGA4, PGDH, PGIP1, PGIP2, PGK1, PGL1, PGL2,
PGL34, PGL5, PGM, PGM2, PGP10, PGPS2, PGR7, PGSIP3, PGSIP4, PGSIP7, PGSIP8, PH1, PHB2, PHB3, PHB4, PHO1, PHOS34, PHOT1, PHOT2, Phox1, PHR1, PHR2, PHS1, PHT1;4, PHT1;5,
PHT1;6, PHT1;7, PHT1;8, PHT1;9, PHT4;1, PHT4;2, PHT4;3, PHYA, PHYB, PHYD, PI-4KBETA2, PI4K GAMMA 1, PI4K GAMMA 7, PIA1, PID, PID2, PIF4, PIF7, PIL1, PIL5, PIL6, PIMT2, PIN1, PIN3, PIN4,
PIN5, PIN6, PIN7, PIP1;4, PIP1B, PIP2;4, PIP2A, PIP2E, PIP3, PIP5K2, PIP5K6, PIPK10, PIRL1, PIRL3, PIRL8, PIRL9, PIS2, PK1, PK1B, PK3, PKP-BETA1, PKp3, PLA-I{beta]2, PLA-I{gamma}1, PLA2-ALPHA,
PLA2-BETA, PLA2A, PLAT2, PLAT3, PLC1, PLC5, PLDALPHA1, PLDBETA1, PLDDELTA, PLDP2, PLIM2b, PLL1, PLP3a, PLP3b, PLP5, PLP6, PLP8, PLP9, PLPB, PLR1, PLSP1, Plsp2A, PLT2, PMAT1, PMAT2,
PMD2, PME1, PME2, PME3, PME38, PME44, PME5, PME61, PMEPCRA, PMEPCRF, PMH1, PMH2, PMI1, PMI15, PMM, PMP, PMR6, PMSR1, PMSR2, PMT2, PMT5, PMT6, PMZ, PNC1, PnsB1,
PnsB3, PnsL2, POB1, POK2, POLGAMMA2, Pol{lambda}, POM1, POP1, POR, POR C, PP2-A14, PP2-A3, PP2-B1, PP2-B11, PP2-B15, PP2-B6, PP2A-1, PP2A-2, PP2C5, PP2C52, PP2CA, PP2CG1, PP7, PPa4, PPa6,
PPC1, PPC2, PPC3, PPCK1, PPCK2, PPDK, PPH, PPI1, pPLAIIIbeta, PPOX, PPT1, PPT2, PPX1, PR4, PR5, PR5K, PRA1.B1, PRA1.B2, PRA1.B3, PRA1.B4, PRA1.B6, PRA1.E, PRA1.F4, PRA1.G1, PRA1.G2,
PRA1.H, PRA7, PRA8, PREP1, PREP2, PRF1, PRF3, PRF5, PRHA, PRK4, PRK6, PRL1, PRMT10, PRMT11, ProT3, PRP1, PRP2, PRP4, PRP40C, PRR5, PRS3, PRX52, PRXR1, PS1, PSAD-1,
PSAD-2, PSAE-1, PSAE-2, PSAH-1, PSAH2, PSAL, PSAT, PSAT1, PSB27, PSB29, PSBO1, PSBO2, PSBP-1, PSBP-2, PSBQ-2, PSBQA, PSBR, PSBTN, PSBW, PSBY, PSD3, PSF2, PSK4, PSY1, PSY1R,
PTAC13, PTAC15, PTAC16, PTAC17, PTAC2, PTAC5, PTAC6, PTAC9, PTB1, PTL, PTP1, PTR1, PTR5, PUB12, PUB15, PUB18, PUB19, PUB22, PUB23, PUB24, PUB25, PUB26, PUB29, PUB38, PUB39,
PUB4, PUB43, PUB45, PUB9, PUM10, PUM20, PUM3, PUM4, PUMP1, PUP14, PUP16, PUP2, PUP4, PUR ALPHA-1, PUR5, PUR7, PUT2, PUT4, PUT5, PUX5, PWD, PWP2, PXY, PYD1, PYD4,
PYL11, PYL12, PYL13, PYL2, PYL3, PYL4, PYL5, PYL6, PYL7, PYR1, PyrD, PYRD, QKY, QUA1, QUA3, QUL1, QUL2, QWRF2, QWRF4, QWRF6, QWRF7, QWRF9, RA-5, RAB11c, RAB18,
RAB1C, RAB28, RAB6A, RAB8C, RABA1f, RABA1g, RABA3, RABA5b, RABA5d, RABA5E, RABA6b, RABB1a, RABB1C, RABC2A, RABG3B, RABG3c, RABH1a, RABH1d, RAC3, RACK1C_AT, RAD23A, RAD23B, RAD23C, RAD4, RAD50,
RAD51B, RAD51D, RAD52-1, RAD52-2, RAD9, RALF23, RALFL10, RALFL14, RALFL18, RALFL19, RALFL24, RALFL29, RALFL31, RALFL33, RALFL34, RANBP1, RanBPM, RAP2.1, RAP2.10, RAP2.11, RAP2.12, RAP2.4, RAP2.6, Rap2.6L, RAP2.7,
RAP2.9, RAPTOR1, RAS1, RAT5, RAV1, RAV2, RBE, RBL1, RBL10, RBL14, RBL3, RBL6, RBOH F, RBOHA, RBOHD, RBP31, RBP45A, RBP45B, RBP47C, RBP47C', RBR1, RCA, RCAR1, RCAR3, RCD1,
RCE1, RCF3, RCI2B, RD19, RD2, RD20, RD21A, RD22, RDM4, RDR2, RDUF1, RDUF2, RE2, RECA1, RECQ4A, RECQL2, REF6, REN1, REP, RER1, REV, REV3, RFC2, RFC3, RFI2,
RFO1, RGA1, RGF1, RGF4, RGF6, RGL3, RGP1, RGP2, RGP5, RH1, RHA1, RHA1A, RHA2A, RHA2B, RHA3A, RHA3B, RHC2A, RHD1, RHD2, RHL1, RHL2, RHL41, RHON1, RHS12, RHS16,
RHS17, RHS19, RHS6, RIBA2, RIC1, RIC2, RIC3, RIC7, RID2, RID3, RIE1, RIN2, RIN3, RING, RING1, RIP4, RKF3, RKL1, RKP, RL6, RLK, RLK1, RLK4, RLK902, RLM3,
RLP13, RLP15, RLP2, RLP20, RLP26, RLP27, RLP32, RLP33, RLP34, RLP36, RLP38, RLP4, RLP51, RLT2, RMA1, RMF, RMI1, RNR2A, RNS1, ROC3, ROC5, ROD1, ROF1, ROH1, ROL5,
ROP1, ROP9, ROPGAP3, ROPGEF1, ROPGEF11, ROPGEF12, ROPGEF2, ROPGEF4, ROPGEF5, ROS3, ROXY1, ROXY2, RP1, RP2, RPA1A, RPA2, RPA32B, RPB5C, RPE, RPF3, RPI2, RPK1, RPL, RPL15, RPL16A,
RPL3B, RPN1A, RPN8A, RPP27, RPS1, RPS11-BETA, RPS15, RPS17, RPS2, RPS28, RPS9, RPSAb, RPT1A, RPT2, RPT2a, RPT2b, RPT4A, RPT6A, RR1, RR20, RR22, RR23, RRG, RRP4, RRP41,
RS2Z32, RS3, RS31, RS31a, RSH2, RSH3, RSH4, RSL1, RSR4, RSW3, RSZ22, RTE1, RTFL1, RTFL19, RTFL4, RTFL5, RTL2, RTNLB13, RTNLB3, RTV1, RUB3, RUG3, RUP1, RUP2, RUS1,
RWA1, RWA2, RXF26, RXW8, SADHU1-2, SADHU1-3, SADHU10-1, SADHU4-1, Sadhu4-2, SADHU5-2, SADHU7-1, SADHU7-2, SAG13, SAG21, SAG29, SAHH2, SAM-2, SAMC1, SAP, SAP5, SAP7, SAPX, SAR1, SARD1, SAUR21,
SAUR22, SAUR26, SAUR28, SAUR29, SAUR9, SBI1, SBP1, SBP3, SBT1.3, SBT3.3, SBT3.5, SBT4.12, SBT4.13, SBTI1.1, SCAB1, SCAMP2, SCAMP5, SCC3, SCL14, SCL3, SCL5, SCL8, SCN1, SCO2, SCO3,
SCP2, SCPL11, SCPL12, scpl18, scpl20, scpl23, scpl25, SCPL34, scpl35, scpl39, scpl40, scpl46, scpl48, SCPL7, SCR, SCRL11, SCRL20, SCRL21, SCRL23, SD1-29, SDF2, SDG11, SDG14, SDG2, SDG20,
SDH2-1, SDH4, SDH7, SDH8, SDHAF2, SDN2, SDP6, SDR2, SDR3, SDS, SDT, SE, SEC14, SEC15A, SEC15B, SEC3B, SEC5A, SEC5B, SEC6, SEC8, SECE1, SEF, SEH, SELT, SEP2,
SEP4, SERAT1;1, SERAT2;1, SERAT2;2, SERK4, SERPIN1, SETH3, SETH5, SETH6, SFC, SFGH, SFR2, SGP1, SGP2, SGR5, SGR9, SGT, SGT1A, SHA, SHA1, SHH2, SHI, SHM1, SHM4, SHN1,
SHN2, SHN3, SHP1, SHR, SHS1, SHV2, SHV3, SHW1, SHY2, SIB1, SIB2, SIEL, SIG2, SIM, SIP1, SIP1;2, SIP1A, SIP2, SIP3, SIP4, SIR, SIRB, SK1, SK12, SK13,
SK14, SK19, SK20, SK21, SK32, SK4, SK5, SK6, SKIP16, SKIP2, SKOR, SKP1, sks10, sks11, sks12, sks13, sks14, sks15, sks17, sks3, sks4, sks5, SKS6, sks9, SKU5,
SLAH2, SLD1, SLD2, SLK1, SLOMO, SLP1, SLP2, SLY1, SLY2, SMAP1, smB, SMO1-2, SMT2, SMT3, SNC1, SNF7.1, SNOR77, SNRK2-8, SNRK2.3, SNRK2.5, SNX2a, SOB3, SOB5, SOBIR1, SOFL1,
SOL1, SOM, SON1, SOS2, SOS5, SOT12, SP1L1, SP1L2, SP1L4, SP1L5, SPA2, SPA3, SPD1, SPDS1, SPDS3, SPHK2, SPIK, SPK1, SPL1, SPL11, SPL12, SPL2, SPL7, SPL8, SPL9,
SPP, SPPL2, SPPL3, SPPL5, SPS2, SPS2F, SPT, SPT16, SPX3, SPX4, SPY, SQE2, SQE3, SQE6, SQP1, SQP2, SR1, SRC2, SRF5, SRF6, SRF7, SRF8, SRG3, SRO1, SRO2,
SRO3, SRO4, SRO5, SRP3, SRPK4, SRS3, SRS5, SRS6, SRS7, SS1, SS2, SS3, SS4, SSI2, SSL2, SSL3, SSL4, SSP5, SSR16, ST2A, STE1, STH, STIPL1, STL2P, STN7,
STN8, STO, STOMAGEN, STOP1, STP1, STP12, STP2, STP4, STP6, STR16, STRS2, STT3A, STY1, STY2, STY46, STY8, STZ, SUC1, SUC2, SUC5, SUC6, SUC7, SUC9, SUE4, SUFE2,
SULTR1;1, SULTR1;2, SULTR1;3, SULTR2;1, SULTR3;1, SULTR3;2, SULTR3;4, SULTR3;5, SULTR4;1, SULTR4;2, SUMO3, SUN1, SUN2, SUR1, SUS2, SUS3, SUT2, SUT4, SUVH2, SUVH7, SUVH9, SUVR2, SUVR4, SVB, SVL2,
SVL5, SVR1, SVR7, SWA1, SWAP70, SWEET12, SWEET13, SWEET7, SWEET9, SWI1, SWI3B, SWI3C, SYCO ARATH, SYD, SYN1, SYN3, SYN4, SYNC1, SYP111, SYP122, SYP21, SYP31, SYP32, SYP61, SZF1,
TAA1, TAAC, TAF12, TAF13, TAF15b, TAF2, TAF8, TAG1, TAP38, TAPX, TAR1, TAS3b, TAT3, TBL11, TBL13, TBL16, TBL19, TBL2, TBL23, TBL24, TBL25, TBL27, TBL28, TBL32, TBL33,
TBL37, TBL38, TBL4, TBL41, TBL45, TBL5, TBL7, TBL8, TCP1, TCP11, TCP12, TCP14, TCP15, TCP17, TCP2, TCP20, TCP3, TCP4, TCP8, TCP9, TED3, TED4, TED7, TEL1, TEL2,
TEM1, TET13, TET14, TET15, TET2, TET3, TET4, TET5, TET6, TET7, TET9, TFIIB, TFIIS, TFL2, TGA1, TGA3, TGA7, TGG3, TH7, TH8, TH9, THA1, THE1, THFS, THH1,
THM1, THO1, THO5, THO7, TIC, TIC110, Tic20-I, Tic20-II, TIC21, Tic22-IV, TIC55-II, TIFY10B, TIFY7, TIM, TIM13, TIM44-1, TIM44-2, TIM50, TINY2, TIP, TIP2, TIP2;2, TIP3;1, TIP4;1, TIR1,
TK1b, TKI1, TKL, TLP-3, TLP1, TLP10, TLP11, TLP2, TLP4, TLP5, TLP7, TLP8, TLP9, TMAC2, TMKL1, TMM, TMT1, TOC1, TOC159, TOC64-III, TOC64-V, TOC75-III, Toc90, TOE2, TOE3,
TOM22-I, TOM22-V, TOM2A, TOM3, TOM6, TOPP7, TOR, TOR1, TPD1, TPK4, TPLATE, TPP2, TPPB, TPPE, TPPF, TPPG, TPPH, TPPI, TPPJ, TPR12, TPR14, TPR2, TPR3, TPR7, TPS03,
TPS04, TPS10, TPS11, TPS12, TPS21, TPS8, TPX1, TPX2, TRE1, TRFL2, TRFL5, TRM10, TRM11, TRM13, TRM14, TRM15, TRM20, TRM21, TRM22, TRM25, TRM27, TRM33, TRM4, TRM5, TRM9,
TROL, TRP1, TRS120, TRX z, TRX-M4, TRX1, TRX3, TRX5, TRXF1, TRY, TSA1, TSB1, TSB2, TSD2, TSK, TSL, TSPO, TT12, TT4, TT5, TT7, TT8, TTA1, TTG1, TTG2,
TTL1, TTL3, TTL4, TTN1, TTN5, TTR1, TUA5, TUB1, TUB4, TUB6, TY1, TYRDC, U11/U12-31K, U2AF35B, U3B, UBA1, UBA2A, UBC1, UBC10, UBC12, UBC13, UBC17, UBC18, UBC19, UBC32,
UBC36, UBC4, UBC9, UBL5, UBP12, UBP13, UBP17, UBP18, UBP19, UBP1A, UBP2, UBP25, UBP27, UBP6, UBP7, UBQ1, UBQ14, UBQ7, UBQ9, UCC1, UCC3, UCH1, UCN, UCNL, UCP3,
UCP5, UDG4, UFO, UGD2, UGD3, UGP1, UGP3, UGT71B1, UGT71B5, UGT71B6, UGT71C1, UGT71C2, UGT71C3, UGT71C4, UGT71C5, UGT72B3, UGT72E1, UGT72E2, UGT73B1, UGT73B3, UGT74D1, UGT74E2, UGT74F1, UGT74F2, UGT75B1,
UGT75B2, UGT78D1, UGT78D2, UGT78D3, UGT84A2, UGT84A3, UGT84A4, UGT84B2, UGT85A4, UGT85A5, UGT85A7, UGT87A2, UGT88A1, UGT89B1, UKL2, ULP1D, ULT2, UMAMIT10, UMAMIT11, UMAMIT12, UMAMIT16-psi, UMAMIT17, UMAMIT2, UMAMIT20, UMAMIT21,
UMAMIT26, UMAMIT28, UMAMIT29, UMAMIT30, UMAMIT32, UMAMIT33, UMAMIT36, UMAMIT40, UMAMIT43-psi, UMAMIT44, UMAMIT45, UMAMIT47, UMAMIT7, UMAMIT9, UNE10, UNE12, UNE17, UNE18, UNE2, UNE7, UNE9, UPB1, UPL2, UPL5, UPL6,
UPM1, UPP, UPS4, UREG, URH1, URO, USP, UTR1, UTR6, UTr7, UVR8, UXS1, VAB2, VAMP713, VAMP726, VAP27-1, VAP27-2, VAR3, VDAC4, VEL1, VEP1, VFB1, VFB3, VGD1, VGDH1,
VGDH2, VGT1, VHA-A, VHA-A1, VHA-A3, VIIIB, VIK, VIM1, VIM5, VIP1, VIP2, VIT1, VLN3, VND7, VOZ1, VPS11, VPS2.1, VPS24.2, VPS26A, VPS35C, VPS46.2, VRN1, VSR1, VSR4, VTC2,
VTE5, WAG1, WAG2, WAKL1, WAKL3, WAKL5, WAVE2, WAVH1, WAVH2, WCRKC1, WDR55, WDR5a, WEB1, WES1, WHY1, WHY3, WIH1, WIN1, WIP3, WIP4, WNK1, WNK10, WNK2, WNK4, WOX1,
WOX10, WOX11, WOX12, WOX13, WOX7, WOX8, WPP1, WPP2, WR3, WRKY10, WRKY11, WRKY14, WRKY15, WRKY18, WRKY2, WRKY22, WRKY23, WRKY24, WRKY25, WRKY26, WRKY27, WRKY28, WRKY3, WRKY30, WRKY31,
WRKY35, WRKY4, WRKY40, WRKY42, WRKY45, WRKY47, WRKY48, WRKY49, WRKY51, WRKY55, WRKY57, WRKY58, WRKY59, WRKY6, WRKY65, WRKY69, WRKY7, WRKY70, WRKY72, WRKY75, WRKY8, WSD1, WUS, WVD2, XBAT33,
XBAT35, XBCP3, XCP2, XCT, XDH1, XEG113, XERICO, XERO1, XF1, XIA, XIB, XIP1, XK-2, XLG2, XND1, XPB2, XPO1A, XRCC2, XRCC3, XRN3, XSP1, XT1, XT2, XTH10, XTH12,
XTH14, XTH15, XTH20, XTH24, XTH28, XTH29, XTH30, XTH31, XTH32, XTH4, XTH6, XTH7, XTH8, XW6, XXT3, XXT5, XYL1, XYL4, Y14, YAB3, YAB5, YAO, YCF37, YKT61, YLMG1-1,
YLS2, YLS5, YLS8, YLS9, YSL6, YUC1, YUC10, YUC11, YUC2, YUC3, YUC4, YUC5, YUC6, YUC7, YUC8, ZAC, ZAP1, ZAT6, ZCF61, ZEU1, ZF1, ZF14, ZF2, ZF3, ZFHD1,
ZFN1, ZFN2, ZFN3, ZFP10, ZFP2, ZFP3, ZFP4, ZFP5, ZFP6, ZFP8, ZFWD1, ZIFL1, ZIP1, ZIP11, ZIP12, ZIP2, ZIP3, ZIP4, ZIP5, ZIP6, ZIP8, ZKT, ZPR1, ZPR3, ZW18,
ZW2, ZW9, ZWI, ZYP1a, ZYP1b

Transcription factor: AT4G16750
